Gene list: G22
Species: Homo sapiens
Database: Harmonizome dataset Klijn et al., Nat. Biotechnol., 2015 Cell Line Gene Expression Profiles
Description: cell line derived from brain (Klijn et al., Nat. Biotechnol., 2015)
Set type: cell line
Association: gene-cell line associations by differential expression of gene across cell lines
Measurement: gene expression by RNA-seq

High expression (712):
PLXDC1, SHROOM2, SFXN3, LCTL, OLFML2A, SHCBP1, CHN1, BUB1B, CENPI, DENND2B, CUL4B, COL5A3, FRMD6, B3GNT9, CENPE, COL11A2, HECTD2, SBF2-AS1, INKA2, SPON2, FOSL2, NUAK1, MTSS2, SACS, MMP11,
PARD3B, UBTD1, LOC100131347, PTPN14, PDPR, RHOBTB1, LPP, SLC6A6, SCN1B, LAMA2, HIF1A-AS2, GLIPR2, KCND1, TRAM2, TTLL7, L1CAM, SH3PXD2A, ZCCHC24, NANOS1, PEAK1, DLGAP5, SNTB2, WASHC2A, CILP2, ZBTB20,
TIPARP-AS1, MFAP2, COL6A1, MIR1281, AHRR, ARHGAP21, HIF1A, C1QTNF12, MAP3K20, ANKRD13C, USP40, WNT9A, MARCKS, CPNE2, KNL1, PHLPP2, COL6A2, PODNL1, SEPTIN11, ST3GAL2, C1orf198, SUSD5, MAP1LC3A, NLRC5, CNN1,
RGL1, TEX2, CNTNAP1, COL5A1, HLA-G, TXNRD2, FHDC1, PTGFRN, LOC100288637, ATP13A2, NBEA, AMMECR1, SF3A2, HYCC1, NES, PDP1, HLA-J, PIP5K1C, KIF26B, HLA-H, NEK1, TNFRSF21, COPG2, ZC3H7B, SLC12A7,
SMARCA1, IGFBP4, CNEP1R1, ADAMTS4, FBLN1, BIN1, SEMA3A, ENAH, HLA-L, CACNA1G, SEPTIN7, PIGK, TTYH1, TSPAN9, ACVR2A, SIPA1L2, MYLK2, GNE, ARL3, LAG3, CBLB, TCEAL3, CAPZB, PITPNM2, SH3BP2,
SRP14, TMEM240, CA5B, SH3PXD2B, SORBS1, NLRP9, COL5A2, SEPTIN4, NFATC4, COL1A1, TENT5B, ITSN1, FRMD4A, TRIM32, BTD, ADGRA2, MYL9, PKN3, ACVR1, TTYH3, USP33, ERCC6L2, FERMT2, PFN2, ATXN1L,
PMP22, TPST1, DNAJB12, LZTS2, FBXO32, DHDH, PDZD7, STAC2, CSNK1G1, GLT8D2, HLA-A, DYNC1LI2, LAMP2, SECTM1, ZSCAN31, ZNF462, IER5, PEDS1, LOC283922, AMZ1, DSTN, TPM1, MIER2, PCDHGA9, CAPS,
PTCHD3P1, FBN1, KATNAL1, RYBP, LSS, NQO1, PRR11, POFUT4, DDR2, LOC100507346, HSPB6, MAP3K20-AS1, TP53INP2, SLC7A11, CENPB, SCUBE3, MORF4L2-AS1, SEC14L2, TRIOBP, PHEX, C1R, KIF11, HACD2, LRIG1, ADM,
SH3GL1, IGFBP2, EPHB4, SGCB, LIMS2, SEC23A, PTCH1, MEIS3, PLXNB3, LOC646903, SELENOM, NPB, MYLK, SLC4A3, HCP5, SYNM, PSTPIP2, NUP93, TNFRSF19, ABCA1, PCOLCE-AS1, YME1L1, NFATC1, GPSM1, LINC00310,
ZFYVE1, UAP1L1, ARF6, DCHS1, NNT-AS1, ABHD17A, THRA, BMP1, DNAJB5, USB1, CENPN, GRK5, SNORA14B, LYPD1, HR, NRP1, PCDHGC3, POGLUT2, ATXN1, CDKN1C, MIR658, CENPL, JAZF1, RCN3, PAPSS2,
SPARC, SPEG, LTK, SLC7A11-AS1, DIAPH3, CSRP2, EHD2, ARHGEF9, PLXND1, TAF13, PAPPA, PCOLCE, PRICKLE1, PDLIM2, GPR39, AURKA, SNAI1, RAB23, ARHGEF40, DCUN1D4, H2AZ2, PIN4P1, SNRNP48, SHOX2, LIX1L,
RTL8C, DLG5-AS1, MIR4442, HLA-B, CDC25B, C22orf23, NEXN-AS1, SOCS5, LRIG3, HAUS6, SMPD5, APOE, CYLD, TBC1D2B, COL27A1, SNORD43, MN1, TCF7L1, CADM4, SOCS1, NYAP1, CNP, CD101, SLC2A12, RGS3,
MIR2110, PAIP1, PLEKHO2, THBS3, MIER1, DNAJB2, HSPA12B, LMOD1, HTR2B, DDX20, COL18A1, H19, SLF2, GRIP2, FRA10AC1, ADCY4, ARL9, RRBP1, SUSD2, FAM161B, LOC285819, CORO6, SYDE2, PCDHGB6, HLA-F,
AIFM2, ZMIZ1, SPIN1, HAPLN3, PSMB9, PCDHGC4, HDAC11, TGFBRAP1, PRR5L, ACTR10, SLC9A5, PCDHGA12, PTAR1, AKIRIN2, MAP1A, CCSER2, PCDHGA8, PCDHGC5, ZSWIM8-AS1, PLA2G4C, CSGALNACT2, TET2, CNTROB, ATOH8, ADGRB2,
PTPA, KIF14, PCDHGA5, TPM4, RAB8B, PCDHGA6, ROBO1, TEKTIP1, TMEM45A, VDAC2, ACTR3, RTL10, GNAI2, PCDHGB3, DAB2, PCDHGA1, HAT1, PCDHGB1, ETNK2, MGLL, PCDHGA10, PCDHGA3, MTMR2, RGMB-AS1, ROPN1L,
CSF1, PCDHGA2, MTCL2, CYB561D1, LOC100507131, TFPT, EPB41L2, PLEKHG2, PCDHGA4, ZBTB4, FZD2, PCDHGB2, GNB5, PCDHGA7, GPC1, ACTR1A, NACC2, NKD2, PCDHGB7, LOC100133039, NFIX, PSRC1, HIVEP3, AKAP5, CNTLN,
ANKRD28, INE2, ZNF608, SNED1, PCDHGB4, SAR1A, ZSWIM8, APPBP2, GPM6B, MAP7D3, SH3GLB1, EGR2, IGFBP7, CNN3, FSCN1, PCDHGA11, RSPRY1, FAM53B, TLN1, KIAA0232, ARMC9, ABHD8, CCDC136, AFAP1, CALD1,
WDR1, CEMIP2, OSBPL6, WDFY3, SOCS3, SNORD84, GCNT7, SOCS2, NEXN, PPP1R18, CCDC14, HEG1, DSN1, LOC100131132, PHAF1, ARHGAP11A, ADO, PLK4, DBNL, MASTL, ARL2BP, SGO2, TMEM121, FKBP14, MLLT1,
SUMO1P3, KCTD10, TRAF5, SMC2, PTPN13, PRICKLE2, PCDHGB5, KLHDC10, SAMD14, ADAT3, DENND10, RAB27A, MIDEAS, ANXA2P2, AJM1, CDH4, TBC1D20, UTRN, CDK2AP1, NEDD4, C11orf16, GASK1B, SNX21, CPT1C, RTKN2,
CARD9, NID2, MICAL3, HOMER3, TRIM16L, SPDYE1, FAM168B, HSBP1, LAPTM4A, GTF2A1, ARMCX3-AS1, TACC1, ANKRD52, STAT4, TUBB2A, TRIM62, GOPC, ASPM, FTCD, GTSE1, PDGFB, MC1R, SYNE3, ZNF503, SPC24,
RIN2, TNFSF12, DLG5, RPL23AP82, SLC38A6, LCAT, FGF11, GSTM3, GNG12, ITPRID2, C15orf62, HIC1, TSC22D1-AS1, ATG9A, INAFM1, VCAN, MAP7D1, LOXL3, SCARF2, FAM114A1, TEF, WNT2B, WWTR1, CSPG4, CHST3,
CMTM3, GLIS3, SLC29A4, WWP2, CPED1, FHOD1, MAP3K6, RRAGA, RUNX2, LLGL1, NNT, AHCYL1, PRDM1, ANO8, FOXO3, CIBAR1, MAVS, TSLIG2, UBE2Q2P1, KIF3B, LOC439994, ARID5B, PCBP4, SIX5, ARHGAP29,
NKD1, TIPARP, LOC145694, STAT3, LGALS1, CLIC4, PRC1, SSC5D, CDC42BPA, NEK10, COL9A3, COL12A1, LHB, APC, RBBP9, EXOC5, JUN, C1QL4, LRRN4CL, ACO1, TET1, PDE4DIP, ANTXR1, FMR1-AS1, ITGB1,
MIR4746, CEP128, PGM5P2, RND3, ZNF483, MAMSTR, INMT-MINDY4, TMEM158, BATF3, EIF4E2, ABCB9, PCNX2, ABHD2, ERFE, FSTL1, SEMA6B, FARP1, EMC3-AS1, POTEI, RBFOX2, PDE4B, HMG20B, JMJD1C-AS1, GNA12, CARD19,
HECW2, POTEJ, TGFB1I1, FKBP1B, RAP2C, TOB2, PRSS23, SHROOM1, NACAD, ADD1, HHAT, TMEM185A, LRP1, DPYD, MAP3K2, TNC, NXPE3, DPP9, TFAP2E, COL4A2, TGFBR1, ARPC5, FANCC, KLC1, CEBPB,
TNRC18, TAOK1, KANK2, KIAA0513, TINCR, CKAP2L, SEPTIN2, SPECC1L, ACTN1, MINDY4, SNRPGP15, CLIP3, EIF2AK4, KALRN, CCDC149, SNORD98, MYH9, RAB30, AQP1, TRIB2, SMU1, CNIH3, MATCAP2, BAMBI, SFT2D2,
ARHGAP24, BMF, CHD9, OGG1, MYO1C, IFIT5, C1QL1, KIFBP, NCOR2, DYNC1H1, CNN2, PIANP, PIMREG, LYST, TEX28, VAPB, CENPQ, MIR637, INSRR, CYB5R3, EPHB3, KAT2B, AOPEP, TSTD3P, PER3,
THBS1, TIAM1, TBC1D12, MCM8, YKT6, RSPH9, MRPL35, GPR62, AKIP1, COLGALT1, NHLRC2, SETX, TNS3, TLR6, TAGLN, IL17RC, ENTPD7, RAB31, CENPF, PAPLN, XPO1, JOSD1, PRRT3, PLEKHA4, SNAP47,
HERC2, LOC100507002, SAV1, TBC1D23, SLC15A3, GULP1, SPC25, CHSY1, ROR1, C18orf54, PTPRK, GINS4

Low expression (853):
MSH2 NSMCE1 FLJ21408 GEMIN5 TMEM116 ZC2HC1C MAPKAPK5 CCDC163 CAMKK2 LCA5L PARS2 ACTR3B KICS2 YIF1B DPF1 SLC2A11 SLC12A6 BCAT2 RNF32 LOC554206 TRAP1 TMX2 DNASE1 IQCH-AS1 TTC16
TMEM186 ANKRD46 GET1 NUP50-DT YRDC PMS2P5 TUFM HSBP1L1 LOC100507501 POLR3E ALG8 LMBR1 PGAP2 CHCHD6 ACAD10 SMYD5 PTPDC1 FAM162A SIPA1L3 KRABD5 EXO5 CCDC154 COA4 ZNF444 LOC100506127
SDHAF4 CUTALP TFAP4 RFTN2 ALG3 RAD50 ZNF76 MRPL10 CLNS1A HSPA9 INTS5 LOC100506469 CCT7 TKFC CDC42SE2 MMACHC LOC100287042 PPCS RSL1D1 PGBD4 DNAJA3 FGF7P3 DCAKD PEX1 DICER1-AS1
VRK2 LOC554249 DDX23 FOXP1 USP12 TOLLIP-DT BTBD8 PGAM5 FAM174A ZNF329 PSMD5 UQCC6 NACA ZNF691 RIDA MRPS34 RPS17 RIOX1 SLC25A19 CNBP AQR TEC CFAP68 PNPT1 FBXO36
CCER2 TUT1 CHCHD4 BTF3 ZNF607 C2orf42 ZFP62 LOC283693 SNHG15 MAPKAPK5-AS1 ZPR1 DPH6 FTCDNL1 PCBD2 KIF9 NDUFAB1 PAM16 MIR4721 PPIE KCNQ4 LINC01144 DNAJC19 NAXD GSPT1 GTF2H2
NOP16 SLC39A11 ZNF770 THADA ECE2 SCAMP1 SLC25A40 LOC283788 WDR74 GPBP1L1 DLG2 SNORD14D FAM86C1P HEATR4 HCG25 SINHCAF ADCK1 DGAT1 UBE2V2 ZNF571-AS1 ZBTB11 NAT10 GTF2H2C_2 PCMTD1 FAU
DYNC2LI1 C14orf93 ALG10 C15orf61 SH3BGR EMC2 UBB MRPS33 MARS2 TEX19 BCO2 ERLIN2 ZNF26 LRPPRC LOC399815 RPL27A ZDHHC24 DOC2A FLJ41757 RRS1 SNORD59B ERV3-1 LARP1 NOPCHAP1 TIGD3
TAF12 NOP10 PA2G4 TRAF3IP3 ESRRA SCAMP1-AS1 CPT2 ATXN7L3B CPPED1 ATP6V0A2 G6PC3 MRPL21 IL4R ACTR3C MRPL58 STAU2 DPH2 SLC20A2 COA5 VPS52 MALINC1 MPHOSPH10 OARD1 EEF2KMT ZMYM2
ZNF571 SPHAR PYM1 SAXO4 VPS51 ZC3H18 CHN2 FBXL22 FLJ13224 EMC7 MTIF2 MYH16 ELP4 PURA YIF1A RINT1 C17orf58 TMEM68 FKBP4 PTGR2 HSPA4 FAM86JP ATP2B1 HMGA1P4 ZNF573
ACY1 NPIPB4 PPP4R3B UBE2O USP7 ERMAP POLR1B RAPGEF5 CCDC73 GAPDHS ZNF578 CATSPER3 LYRM7 RAB4A TCEANC2 SNX10 ATP5F1B NCBP2AS2 SEC11C LOC100652972 MIF4GD SECISBP2 LRRC37A6P KDM8 PHKA1
LCMT1 EMC4 RPS8 MECR MT-TY COMMD3-BMI1 DPAGT1 HSPD1 RPL23A CLYBL TMEM147 TMEM179B ICA1 ABCA17P CPSF6 SPDYE3 RACK1 PTGES3 PICK1 HNRNPAB LTN1 HAGH APOOL PDCD2L ABHD14A-ACY1
TXK PCBP2 SPPL3 OTUD6B NDUFA7 SLC29A3 POLL TMEM143 SETMAR ACTRT3 GALM HMGN1 EFCAB10 BAZ2B SF3B2 PIK3AP1 DUS1L SMAP1 TRAPPC9 STYXL1 TLCD3B KCNK6 BICRAL TMEM41A MOGS
CHRNA3 SELENOH RPL35A RPL14 GPLD1 TM7SF3 ZNF213-AS1 GCFC2 WARS2 SLC11A2 RPS15A TXNRD3 TRMT10A KLF11 ME1 LOC100507291 SRFBP1 CLHC1 CLINT1 UBE2D4 NOP58 DECR2 AVEN MERTK AFG3L2
LOC148413 TMEM182 DPY19L2P3 ZNF174 STX17-AS1 PHB2 RAB11FIP1 AUP1 SENP8 FANCL PFDN5 ZNF468 LINC01061 PNO1 TMEM192 LRRC61 GSTZ1 NDUFS8 JCAD NHP2 PEMT LINC00339 LOC100507250 TBCA MDH2
SNX29 DHRS7B DRC1 RFT1 MYCBP GJA9-MYCBP TMEM258 FRMD4B LOC100506753 BRAP BTNL9 TARBP2 TRPT1 BBOF1 URI1 NMNAT1 DERA TRIM28 WDR43 MRPS18B NARS2 ECT2L PTGR3 MMAB FAM234B
LINC00999 FAM234A PRSS36 SPTBN2 TOP6BL ZFP30 PAFAH2 ACYP2 EFL1 ZNF138 VPS41 DELE1 HAUS4 PEX7 ATP6V0B PIGO ACOT13 DNM1L BCDIN3D-AS1 SNORA10 ABCG5 TSEN2 SLC24A1 KRTCAP2 DPP3
OXSM RAN SFSWAP BMI1 MEN1 ANKRD31 YEATS4 ATP5PD RPLP0 EARS2 PRDM15 AIMP1 BNIP1 MRPL11 CLUHP3 ALDH5A1 EIPR1 NAA25 HOMEZ STEAP2 CEP83 MT-TC SMAD1 RNF141 HOMER1
PSKH1 B3GAT2 LOC100506325 R3HDM2 FAM86C2P RCL1 HEMK2 PPTC7 RPLP2 TMEM52 BPNT2 EIF4B WEE2-AS1 POLR2H NPRL3 ERN1 ZNF160 PTPN7 APRT TRMT112 TCAIM SRPRA DMC1 SMAD9 RSPH1
EBPL SYVN1 MRM1 CREB3L4 GALNT7 CFDP1 CBX3P2 DNAJC27-AS1 ADAT2 SNRPA DAP3 COX5A LPXN ARHGAP44 POLR3K WDR5B FBF1 VEZT BOLA1 GATD3 ITGAM ARL2 METTL8 PCMTD2 UQCC4
AP1AR NDUFB10 PIGF LOC100507599 DHRS4L2 C1orf74 RAD52 SMIM19 SPAG7 BCKDHA DNAI7 AMBRA1 SFXN4 TTC39A SART3 MRPL24 ZNF321P PIGM WDR89 BRICD5 ZNF658 RNF44 CTRL PTPMT1 EXOSC5
TOB1-AS1 ACRBP PKIB SGF29 FAM174B CNNM3 RPL4 MRPS9 ZNF888 ERLEC1 TAF4B RRP8 LOC100289097 OXLD1 DDX55 SH3BGRL2 MIR4680 LIPT2 HMGA1P8 QTRT2 TMCO6 LOC441124 BCDIN3D EIF1AD RAB3IP
NDUFV1 CHRNA5 FAM117B MRPL15 PHF3 FABP5 ZNF7 NPIPB5 TM2D1 SNORA52 TES SNHG11 NFIA RPS14 HSP90AB2P WDR59 KATNBL1 LETMD1 C1QTNF3-AMACR RANBP17 MRPS35 FGD5-AS1 CCDC30 CMAS EIF3M
ZNF16 SNHG7 AANAT DGKE CDK8 TRIM72 LOC728743 GNL3 MCRIP2 ZNF581 GATC COQ8A RPL38 ZNF563 FIS1 SC5D PRKDC FARS2 FOXRED1 CENPS RCE1 MLST8 ADAM1A METTL25B DENND2D
METTL23 NMU WDR97 BANF1 SNORD14C CNKSR1 HMBS RNFT2 LYPLA1 PDIK1L WDR88 ENOPH1 RBM27 STXBP3 ETFRF1 ZNF567 THAP2 PCBP1 WWC1 PEF1 SNORD81 SF1 SNHG6 THUMPD1 CENPS-CORT
PRR5-ARHGAP8 CTSZ SNHG1 ZNF816-ZNF321P ADPRS PRMT3 FIBP NOP2 LOC93622 ZNF670-ZNF695 C1QBP KBTBD4 HMGCL SLC27A5 TMEM185B COPZ1 TOR2A EEF1AKMT1 PAAF1 MAST4 PEX16 ZNF19 GTF3C2 TMEM70 ATG13
EIF2B5 C19orf73 ZSCAN32 RECQL5 KRCC1 SLC5A2 TMBIM4 CCT2 SPCS3 QSOX2 NME1 PPP3R1 RPS3 COMMD3 PGAP3 PIGV AFTPH CBY3 MTX2 DENND11 IMMP1L FCSK LOC100506207 RNF39 DGUOK
EPB41L4A-AS1 AIG1 NOMO2 LOC646762 LOC100507316 ERP29 GDPGP1 CCDC51 YIPF1 GXYLT1 TM7SF2 SNORD59A ZNF44 TSACC RABGGTA LOC257396 ZNF28 LOC100507564 POLR2G EIF5AL1 PAN2 DKC1 GAA RPL13A METTL2A
SEPHS2 EZH2 TOE1 PEX10 VMO1 ZNF816 RPS12 MPZL3 GAPDH PLS1 ERVK3-1 TOMM20 LARS1 GLCCI1 LYRM4 GSDMB RB1 AK2 RFESD SATL1 ANAPC7 ZNF638 ZDHHC23 LYAR UBAC2
PTRH2 PUS10 GLI4 SLC39A10 ABLIM1 COA1 RWDD2B SMG7 COX8A AMACR YARS2 CNNM3-DT TMEM223 MTSS1 TFAM DNAH14 FAM186B GMDS-DT LOC100133315 TRAF7 ZMYND15 RPS20 SELENOS RPL30 SERP1
NME1-NME2 UIMC1 DDX11-AS1 LUC7L3 HSPA8 TRIM27 RUSF1 ZFTRAF1 SRSF7 MRPS12 GREB1L SHPK CZIB METTL18 ZNF117 COLEC11 DNASE1L2 SAYSD1 TRAPPC6A APIP SIDT1 DCST1 HSP90AB1 STK26 ISCU
NEU3 NECAP1 LOC202181 LINC01003 LAMTOR2 H2AC13 CWC15 TRAPPC13 ZNF195 SORL1 LOC643072 RPS5 PHF10 LINC00938 THEM6 DEXI PDCD4 ESAM C17orf75 PHACTR2 ZNF562 RPL13AP20 BORCS5 NUDT12 ANAPC13
KDM3B MSRB2 HPD CHMP2A EIF5B MTRES1 PLAGL1 KANSL1-AS1 LOC81691 DIPK2A DDX10 DNAJC3-DT LOC441242 PHETA2 ITFG2 RPL11 SLC13A4 ZDHHC14 LOC286190 IGIP PCGF1 N4BP3 MCM4 TAPT1-AS1 RBFA
NOP14-AS1 ZNF202 BRI3BP ING4 COX7C PBDC1 CANX PPP1R26-AS1 DAZAP2 VPS25 LOC100287896 SNRNP27 AFG1L ZNF544 SYNCRIP KXD1 TTC17 SPCS2P4 ACTR6 MUTYH GALNT6 SRSF9 FAM24B-CUZD1 TCP11L2 TSFM
TBL3 FDXACB1 EBAG9 ATG10 LPCAT4 MAP3K5 SIMC1 ULK4 ARL5A UBL7 PGLS JADE3 MIR1279 CNOT2 OXNAD1 RBM26-AS1 XPR1 KASH5 RDM1 PWP2 GUSBP2 UBE2I GLYR1 LACTB2 ZNF600
TSGA10 CCDC112 NDUFV3
